Organism: Mus musculus
Source: miEAA, miRTarBase mature

microRNAs (11):
- mmu-let-7b-5p
- mmu-miR-101a-3p
- mmu-miR-149-5p
- mmu-miR-150-5p
- mmu-miR-155-5p
- mmu-miR-182-5p
- mmu-miR-199a-3p
- mmu-miR-214-3p
- mmu-miR-29b-1-5p
- mmu-miR-342-5p
- mmu-miR-709

microRNA set: Akt1
